Neural Tube Defects
Homo sapiens, DisGeNET, all sources

UMLS: C0027794
Class: Congenital Abnormality

Score 0.3 or more (30):
VANGL2 VANGL1 FUZ FOLR1 MTHFD1 MTHFR PAX3 GRHL3 BHMT FOLR2 ZIC2 CECR2 PTK7 SHROOM3 ZIC5 NAT2 CSF2 CYP1A2 GLI3 CCL2 TBXT SPINT2 IFNG INS NPY1R
PRSS8 PYY RRM1 SKI GHRL

Score 0.1 to 0.3 (9):
AFP, BMP1, CDH1, MTR, MTRR, PRCP, RFC1, SETBP1, PGPEP1

Score below 0.1, mostly text-mined (265):
CBS, SLC19A1, LOC102724560, TP53, MTHFD1L, FOLH1, PDGFRA, PAX1, TCN2, PARD3, CASP8, GLDC, SHMT1, CASP9, COMT, DHFR, DVL2, IGF2, LMNB1, LRP6, SOX3, TYMS, UCP2, ZIC3, FZD3,
ALDH1A2, CELSR1, SCRIB, BMP4, CASP3, DVL1, EPHA4, F2RL2, FOXO3, GCLC, HLA-A, LRP2, MARCKS, MGMT, MSX2, MMUT, NFKB1, NOS2, PCMT1, PRKACB, PTCH1, SHH, TBX1, UGCG, CUBN,
ALX1, FZD6, NOG, TRAF4, RAB11FIP3, ALDH1L1, PPARGC1A, RAB23, INPP5E, MARCKSL1, GRHL2, PRICKLE1, NAT1, ACTB, ADA, AHR, AKT2, ALX3, AMT, ANXA5, ANXA11, APAF1, APOB, SHROOM2, ASCL1,
ATRX, BCHE, C5, C5AR1, CALCA, CD6, CDC25C, CLDN3, CRABP2, CTNNA1, CYP1B1, DAPK3, DDIT3, DIO3, DLX5, SARDH, TRDMT1, DVL3, EZH2, FASN, FGF8, GPC5, FOXO1, FUT2, GCH1,
GCKR, CBLIF, GJA1, GLI2, GNAS, GOLGA4, CFHR1, HHEX, HIF1A, HLA-B, HLA-C, HMOX1, HOXB7, HOXD@, ID1, ID2, IGF1, IL10, ITGA3, ITGB1, ITPK1, JARID2, KCNQ1, KRT1, LAMC2,
LEP, LEPR, LGALS1, LIFR, LIG3, MAB21L1, MAP3K5, MLH1, MRC1, ABCC1, MSH2, MUC2, MYH2, MYLK, NAP1L2, NCAM1, SEPTIN2, NFE2L2, NOS1, NOS3, POU3F1, POU5F1, PPBP, PRKACA, PRKCA,
PRKCB, MAPK8, RELA, S100B, SALL2, CXCL6, SLC2A2, SNAI2, SMARCC1, SOX2, SULT1A1, SYT1, TCF7L2, TCN1, TERC, TFAP2A, TGFB3, TGIF1, TNF, TRIP6, TUBA4A, TUBA3C, TULP3, TXN, KDM6A,
VCL, WNT7B, WNT2B, XPC, ZIC1, MALL, LST1, CSRP3, DVL1P1, ARID1A, H4C9, H4C1, H4C4, H4C6, H4C12, H4C11, H4C3, H4C8, H4C2, H4C5, H4C13, H4C14, TAGLN2, CUL4B, FOXN1,
TRADD, EED, TNFSF12, NOL3, PPIG, KEAP1, ZEB2, TNIP1, RXYLT1, CITED2, DLC1, PEMT, SEC24B, EMG1, CARM1, SLC19A2, TUBGCP2, KCNQ1OT1, ANKRD6, SIRT1, GPR161, FKBP8, TXN2, TCTN3, NKX2-8,
SLC40A1, CD320, DACT1, SUFU, RIN2, CYP26B1, SALL4, PRX, CDH23, GORASP1, WNK1, FTO, LIN28A, WLS, ZGPAT, KDM2B, SLC22A16, TRIM4, WDR20, PRRT2, SLC46A1, TUBA3D, H4C16, SHROOM1, TRPM6,
PCSK9, PTF1A, SELENOH, NHLRC2, MIRLET7G, MIR129-2, MIR197, MIR206, MIR30B, H4C15, POU5F1P3, POU5F1P4, CRPPA, PERCC1, RN7SL263P
